Coffin-Siris syndrome 10
Caenorhabditis elegans, Alliance of Genome Resources disease annotations

A Coffin-Siris syndrome characterized by mild to severe intellectual disability, global developmental delay, mild but distinct facial dysmorphism, fifth finger clinodactyly, and small stature that has material basis in heterozygous mutation in the SOX4 gene on chromosome 6p22.3.

Identifier: DOID:0112371
Synonyms: CSS10; IDDSDF; INTELLECTUAL DEVELOPMENTAL DISORDER WITH SPEECH DELAY AND DYSMORPHIC FACIES; SOX4-RELATED CONDITION
Parent terms: is a Coffin-Siris syndrome
Evidence codes: IEA electronic annotation

Associated genes (1):
- sem-2 (Transcription factor sem-2): implicated via orthology, IEA based on SOX4 (Hsa)
